# E2f2 (E2F transcription factor 2)

Organism: Mus musculus
Source: RegNetwork

Targets (53):
2010106C02Rik, Adh7, Arl14, Ccna1, Ccna2, Ccnd1, Ccne1, Ccne2, Ccnh, Cdk2, Cdk7, Cdkn1a, Chmp7, Cldn9, Crim1, Dync1li2, E2f1, E2f3, Fbxl21, Fzd1, Gata1, Igh-VJ558, Kif21b, Lactb2, Lrrc25,
Mc2r, Mnat1, Myl2, Or1ad6, Or6c65, Or8i2, Orc1, Orc2, Orc4, Orc5, Orc6, Prr35, Rabggtb, Rb1, Rcc1, Rel, S100a9, Slc25a48, Sst, Tfdp2, Tgfbi, Vmn1r227, Vmn1r229, Vmn1r239-ps, Vmn1r40,
Vmn1r42, Vmn1r53, Zfp169
